Organism: Homo sapiens
Source: Harmonizome dataset TargetScan Predicted Nonconserved microRNA Targets
Set type: microRNA
Association: target gene-microRNA associations predicted using nonconserved miRNA seed sequences
Measurement: association by computational motif search

Genes (354):
EPHA10, PLEK, FECH, FOXG1, CD163L1, PSMD12, FAM221B, MIA3, FAM228B, NKIRAS1, HTR7, STPG2, DROSHA, CMC1, LEPROT, SLC2A4RG, PRPS2, TNFRSF10B, GGH, EVI2A, BRAF, ESF1, GDA, HIGD1A, HOXB5,
RBAK, DNAJB2, ZNF226, UROS, KNG1, LRRC19, EXO5, CTBP1, NXPE4, PARK7, SPAG1, ZNF146, ELF2, CD96, PGS1, KRABD4, SLCO1C1, KCNE4, PCMTD1, PWWP2A, ARHGAP26, PLD6, SYBU, ODF2L, SAE1,
ZER1, PPP5C, NQO1, SP100, SEC22C, CEP350, AKT3, TENT5B, PDK2, SLC66A3, TRAM1L1, BCL2L11, FASTKD2, DAGLB, PLEKHG7, LETMD1, HLTF, SLC14A1, IER5L, PTGER2, PADI2, CLCF1, OTUD1, ACTN2, GID4,
CA10, LRRFIP1, KIF5C, NAXE, TPBGL, SPOCK1, ZNF778, CDC37L1, EPG5, PSIP1, NRM, CHMP4A, SEZ6, KLF9, AHCY, EFCAB13, TMEM70, STMN1, CHD2, SLC6A3, GPANK1, MSS51, SETD6, LPIN2, MYH15,
NHSL1, USP4, CDS1, ZNF814, DPY19L4, LRRC10, PHIP, MAN2A2, CCNE2, MPHOSPH6, AP4E1, RAB7A, NKPD1, BTBD9, CNR2, CLN6, SCARA5, PLEKHA2, EPM2AIP1, TCERG1, LARS2, DEPDC1, BKGD, STBD1, PRR23C,
PTPN22, PLPBP, BHLHE40, ADCK1, TM4SF20, PTCH2, SNX22, TRIM21, SELENOV, BTBD6, TMEM87A, SNIP1, EHD1, MAP7D2, MED9, BBS9, FOXI1, TRIM44, SEC24A, SLC37A3, ZNF518B, C1orf216, C2CD2, HLA-DPB1, TMEM14A,
ZNF517, PACS2, FCN1, MAD2L1, SCN9A, PRUNE2, PKHD1L1, WARS1, ZFP90, WNT4, LANCL1, BTN1A1, SEC14L2, SAV1, ZP4, NSD3, ZFAND3, SLC27A4, PURG, SIRT1, RAB6D, CCBE1, CHRM1, TNFSF14, ESYT3,
NKAIN4, TLCD4, DPH3, TMEM87B, ZNF395, CDC14A, TBL1X, RBM33, ZNF598, USP51, KGD4, BOK, CCDC152, MAPK9, FPR3, NBL1, P4HA3, TMPRSS4, HSPA2, FSIP1, PNMA8A, UTP14C, ZNF207, SCUBE3, MICOS10-NBL1,
LHX4, NKAPD1, CNPY4, GUF1, UBE2B, APOL4, RPEL1, SHTN1, ZNF319, MINPP1, RPE, KLHL29, USP32, CCL5, FRRS1L, IVL, SURF4, NF2, RFX5, LAMC3, BABAM1, CCL16, NCALD, CFAP74, TRIP11,
SNX30, C18orf54, TRNT1, COX19, KLHDC8A, CNR1, CEPT1, KRTAP6-3, SAMD9L, KLHL15, PABIR3, TRIL, TFCP2L1, OGG1, SOCS5, CDC27, NPNT, PHAX, SMIM10, SARM1, STX1A, C1orf74, GLT6D1, DLEU7, BTBD18,
RAB11FIP1, SH3BP4, ITIH5, MXD1, ZNF418, SWT1, H2BC5, IKBKG, RAB40A, KANK1, MICOS10, MCPH1, RDH11, EPC2, TMEM67, TNKS, LARGE1, SLC22A10, NEO1, HTR3C, CTTNBP2, MYO18B, SOCS6, SULF2, INPP5D,
AKAP12, IQCJ, ZNF577, FAABTP, MYNN, EEF2KMT, PMPCB, FAM234B, VPS13A, GON4L, GABBR2, SMCO1, SART3, LY6K, SYTL5, USP6, GINS3, PGGHG, NKAIN2, SCN3B, ARHGAP32, PSORS1C1, LRCH1, RDH10, GLT8D1,
PRDM7, TMEM242, LYSMD3, ITCH, CCL4L1, CCL4L2, CHRNB3, RETSAT, CYB561D1, DEPP1, CDK19, CYS1, NECAB1, GDAP2, MTPN, SEM1, CHD3, DYNC1LI1, STARD4, MROH9, ERAP1, BTG1, CEACAM7, TMEM218, ADAMTSL3,
CTC1, YIPF4, GORAB, EPB41L4B, PRRC2B, FAM222A, CRB2, NEURL1, CCL4, KLK2, AGPAT4, IL7R, JPH1, ABHD13, EPHA8, RERG, PARS2, CLDN4, UGGT2, ALDH1A2, PNN, RAB30, POLR3A, MEF2A, MTUS1,
DDO, UGGT1, LYRM9, NAIF1

Gene list: hsa-miR-617
microRNA 617. microRNAs (miRNAs) are short (20-24 nt) non-coding RNAs that are involved in post-transcriptional regulation of gene expression in multicellular organisms by affecting both the stability and translation of mRNAs. miRNAs are transcribed by RNA polymerase II as part of capped and polyadenylated primary transcripts (pri-miRNAs) that can be either protein-coding or non-coding. The primary transcript is cleaved by the Drosha ribonuclease III enzyme to produce an approximately 70-nt stem-loop precursor miRNA (pre-miRNA), which is further cleaved by the cytoplasmic Dicer ribonuclease to generate the mature miRNA and antisense miRNA star (miRNA*) products. The mature miRNA is incorporated into a RNA-induced silencing complex (RISC), which recognizes target mRNAs through imperfect base pairing with the miRNA and most commonly results in translational inhibition or destabilization of the target mRNA. The RefSeq represents the predicted microRNA stem-loop. [provided by RefSeq, Sep 2009] (NCBI Entrez Gene Database, 693202)
Link: http://www.targetscan.org/cgi-bin/targetscan/vert_70/targetscan.cgi?mirg=hsa-miR-617
